BCL11B (BCL11 transcription factor B)
Homo sapiens, ChIP-Atlas target genes

Method: ChIP-seq peaks within 1 kb of the transcription start site, averaged over public experiments; at most 1,000 genes are listed

Genes ranked by mean peak score (1000):
GBA1, KIFC1, FAF2, KPNB1, LNPEP, TFCP2, DRAP1, C11orf68, TBL3, RPL13A, SPHK2, RPL18, EPRS1, LTN1, TRIAP1, CWC25, VPS37C, SPATC1L, OXNAD1, DPH3, SPIRE2, SLC39A13, TUT1, SECISBP2, SNAP29,
PI4KA, RPS16, JRK, STT3B, SEC14L1, COXFA4, RASSF2, SSNA1, ANAPC2, MRPL38, ADRM1, TSSC4, YPEL1, FRA10AC1, CSTF1, AURKA, SDE2, COG2, SPG11, EIF4A1, CCPG1, PIERCE2, CHD1L, TSTD2, NCBP1,
COPS7A, TRMT2A, RANBP1, GABPA, ATP5PF, PRKAB2, VPS26C, METTL13, ZNF8, SPSB3, SF3B2, USP16, AURKAIP1, CHMP7, VIRMA, TSN, SUPV3L1, RAD23A, SPIN1, GPBP1, B3GAT3, NUP214, SFSWAP, DNAJC11, RCOR3,
NIBAN3, CSNK1A1, KCTD6, RPS29, APH1A, POLR2J3, UNC50, COA5, ARFGAP2, ESCO1, KANSL1L, NOC4L, DDX51, IL21R, CNEP1R1, PPP1R16B, NOTCH2NLA, STAT3, SETDB1, FBXL17, ZNF143, MAD1L1, TOR1AIP1, MAF1, SLAIN2,
SUGT1, HMGB1, USPL1, IQGAP2, C11orf24, U2SURP, YWHAQ, ZNF341, TYROBP, CNIH1, NCBP3, RBM45, SLC45A4, PA2G4, ZC3H6, RBM42, ADPRS, DENND6A, NOTCH2NLC, TRMT61B, PJA2, MCM7, AP4M1, GSTA4, PLD3,
NECAP2, RHOT2, PSMD8, ODAD1, ARSG, RBBP5, IBA57, IDH3B, ATAD2B, SSU72, MED23, MTMR4, PIKFYVE, USP9X, CERS5, BRIX1, MFSD8, ABHD18, CENPS-CORT, CENPS, CCNI, SPAG4, RAB5A, EFHB, TACC1,
ROM1, EML3, MRM3, GLOD4, CENPB, CDC25B, PRMT3, GET4, AP5S1, ZC3H18, DIAPH1, NDUFS1, EEF1B2, AMN1, OCEL1, RMND1, DCPH1, TOMM6, DAXX, ING4, RCN3, ARMH3, CLPTM1, PPIL4, CMTR1,
ADSS2, TIMM17A, UBOX5, FASTKD5, ZFAND2A, KMT5A, RCN2, RSAD1, RNF149, EDEM1, RNF139, TADA1, RPS6KA1, ZNF184, DENND2D, OGG1, RAD52, WDR74, ZNF446, MDM4, KRTAP16-1, MAPKAPK5, RUNX1, EP400, HSPE1-MOB4,
HSPE1, HSPD1, ATR, THUMPD3, NOTCH2NLB, C19orf47, RUVBL1, RNF125, MAP1LC3B2, PARP2, MTHFR, CLCN6, DTWD2, RPS26, ATP5F1A, CCNL1, GSPT1, CEP135, MGAT1, ZBED4, GTF2IRD2B, PLIN3, FAM3C, SDHAF2, CPSF7,
TSR3, GNPTG, ZNF398, PPIP5K2, GIN1, TVP23B, RPL36AL, MGAT2, ZMYM5, HLCS, BUB3, POLR3F, DZANK1, TPR, ODR4, PTGES2, LAPTM5, PHKG2, NBEAL1, STOML1, NHERF1, ZBTB45, ZNF787, MAT2B, PKIG,
UBFD1, EARS2, TFPT, PRPF31, ZGRF1, LARP7, NINJ2, ATP2B1, XPO6, NOTCH2, IQCH, AAGAB, PARK7, PPIB, EXOSC4, ZNF484, TMBIM6, ACTB, DMTF1, CD55, NUDCD3, NUDT1, MRM2, FBXW7, SMDT1,
COPS4, USP34, RAB4B, UBALD2, VTA1, TRIP11, NMBR, NKD1, NBN, GCDH, FKBP5, NDUFS7, PAK4, HYLS1, ZNF121, ARF4, PRKAB1, PPP2R1A, PCBP2, TUBB4B, FBXO5, GTF2H3, EIF2B1, STX18, KIAA2013,
NARF, UBE3B, TDRD7, MYL12A, SKIC2, NELFE, KAZALD1, COA6, CAP1, MX2, TMEM242, MFN2, C3orf86P, UBE2I, ZCCHC3, UBE2S, GSK3B, BOD1L1, ISY1-RAB43, ISY1, NBEAL2, BSN, SFXN5, RUNX3, ORAI1,
ZNF7, JUND, IPPK, ZBTB18, EIF2D, TMEM160, CREBZF, ZBTB39, SASS6, WDR70, TTI1, TMEM267, RPRD1B, RIMOC1, ADAM17, ANKRD13D, MRPL4, CAMK1D, ZNF333, SKI, HNRNPA2B1, CBX3, CNPY2, ITGA4, PSMC3,
ATXN2L, CCAR2, PRKAG1, CTTN, RAB8A, ADNP, RASSF5, HNRNPUL1, CREM, FDPS, DCXR, USP32, C16orf54, MAP2K3, ZNF221, ZNF384, TRAPPC8, PIK3R1, NDUFA2, IK, NCAPD2, MRPL51, TSG101, EIF1AD, BANF1,
PRKACA, ZMYM2, PPIL3, NIF3L1, PLK3, TAB1, KEAP1, TMEM208, FBXL9P, CTCF, INTS15, SRF, SPAG7, ZNF565, ZNF146, ARK2N, ARID5A, BICD2, MEMO1, PRKCSH, ODAD3, MTF2, GNA13, ARPC2, DNAJC30,
BUD23, HS1BP3, GMEB1, ZNF256, FKBP1A, PSMD6, ZNF302, ASB6, GTF2A1, DUS2, DDX28, DBNDD1, CNPY3, SLC33A2, GGA1, SLC35F5, CALY, OCIAD1, NR1H2, STK16, GLB1L, E2F3, ULK4, LRRC37A3, SLX4,
SNX17, SAYSD1, EIF2B4, ZDHHC4, ZFP62, VKORC1L1, RAB24, PRELID1, MAT2A, GUK1, CNNM3, EIF3D, GCSAML, GLI4, BRWD1, SETX, LYSET, MOAP1, HOMEZ, CALR, PXMP2, POLE, SOCS5, GATAD1, PRR14,
AKIRIN1, S100A13, CHTOP, SYNRG, SKIL, IVD, YWHAG, SLC35E1, LMNA, RRBP1, RRM2B, FCHSD2, SEL1L, LAS1L, BIRC6, IPO11, WDR53, FBXO45, TIGAR, PFAS, UQCRH, LRRC41, RNF220, SNX5, MGME1,
CCDC59, PSMC1, KMT5B, TRMT6, MCM8, DERL3, TMBIM4, THEM6, TPM3, SNAPC3, RARS1, BZW2, ANKMY2, ADIPOR2, LST1, RPS19, ERLIN2, HSPA9, CRELD2, ALG12, AP2A2, C18orf32, SEH1L, ALDOA, TPRKB,
GNAI2, GABPB2, ELF2, SCNM1, LYSMD1, GZF1, GCLM, PURB, SNRPB, SAE1, TFB1M, SPRYD7, RBIS, TEX22, BRAP, ACAD10, ERBIN, RPL27A, ATXN2, NABP2, XBP1, LGALS9C, CFLAR, TSNAXIP1, RANBP10,
XRN1, CCDC9, LENG8, UBA6, PELI2, TAF1B, RFESD, G3BP1, PLA2G6, ITPK1, PANK2, KLHL27, APOLD1, TLN1, CREB3, MOB3A, IZUMO4, CHFR, BAZ1B, NMNAT1, LZIC, EIF2AK3, CIPC, PNRC2, SH3GLB1,
LGALS2, LATS1, RUFY2, CXXC1, GALE, PALB2, DCTN5, ARL2, ZNF160, MED18, INTS1, CCNT1, DNMT1, RBM15, ZNF562, CACTIN, APPL2, CBLL1, MOSPD3, MIF4GD, MAN2C1, PPWD1, CGRRF1, CENPK, PDE12,
ANPEP, ZNF316, NDUFA10, NUBP1, SOD2, SCYL3, CDK13, COX5A, MYL12B, LDLRAD4, MTMR12, SLC25A51, CANX, ANKHD1-EIF4EBP3, ANKHD1, FAF1, TFB2M, CNST, STYXL1, PHAX, ZFAND3, HLA-DMA, XTBD1, LIMD2, TM9SF3,
ZNF891, ZNF10, SP1, MTMR10, ZSWIM8, ZZZ3, FIS1, MED14, NFKBIA, VARS1, BCL2L13, OST4, RPL37, SETD5, GABARAPL1, STAU1, VEZF1, DNAAF2, SIRT5, ARFGEF2, LSM5, PLEKHG2, GTF2A2, TMEM259, PRKD2,
GADD45A, FAM76B, CEP57, PDIA6, RGS14, MLEC, DUS1L, AVL9, DUSP1, RNF168, MRPL34, FAM156B, FAM156A, TNRC6A, CDK9, TMED5, CCDC18, TMEM222, CGGBP1, SLC25A23, SRPRA, RPL6, ZNF274, YWHAB, PEX3,
NFX1, ADAT2, KANSL1, PTPN11, NME1-NME2, NME1, RBM10, NDUFB11, TRPM2, SMPD4, MZT2B, SCARB2, FAM47E, SDCCAG8, CEP170, MLLT11, CDC42SE1, MARCHF3, NADSYN1, ERCC6L2, PTRHD1, FBXO34, CENPO, SETD3, CCNK,
RHBDD1, PHIP, DCAF10, RHOG, MICAL1, FNBP4, COPS8, HTRA2, RBX1, MMAA, MAP4, RAPGEF6, HNRNPA1L2, FTH1, TSC2, NTHL1, SLC25A6, TMEM248, NDC80, METTL4, SPAG8, STAG1, CHD9, STX6, LUC7L2,
FMC1-LUC7L2, CHMP6, RSPRY1, PSME3IP1, HM13, TOMM22, PLCXD2, FXYD2, HHEX, ZNF217, VMAC, NDUFA11, RNH1, RBM12B, PCM1, HNRNPR, SELENOH, VPS28, BRF2, PSMG3, RAB5IF, STK11, CHSY1, SBNO2, RNF214,
PCSK7, MRPL53, MCUR1, TTC13, GOLGA7, SUCO, CYP20A1, SRSF2, MFSD11, SACM1L, TAB2, RBM5, TRMU, MIA2, KRAS, SLC39A6, SPTLC2, MDC1, GRK2, POLG, ZNF652, OSM, AGO3, MED1, ZNF654,
UCP2, TM7SF3, KLLN, CASC3, CAPRIN1, NUF2, PEDS1-UBE2V1, PEDS1, E2F4, WTAP, CEP43, NELFB, SPAST, DDOST, ETFDH, C4orf46, TRABD, GADD45B, PCGF5, FEM1B, NFU1, DDX18, SLF2, HAUS6, ERLEC1,
ASB3, COX20, UBAC1, SYT7, TRPC4AP, SMAP1, POLDIP3, ST3GAL5, ARHGAP25, USP4, RNF44, PDCD11, ATP5MK, REST, PSD4, NHEJ1, TNFRSF10A, GNPTAB, SLC25A53, AARS2, ARF6, ADPGK, ABRAXAS2, VPS36, ATP13A1,
CBFB, DENND4A, DCAF7, COX18, PPP3R1, NFE2L2, SENP5, VMA12, POLDIP2, SH2B1, SLC7A6OS, PRMT7, DDX5, TSNAX, DOLPP1, NRL, ZNF500, TAF13, SEC24B, CABLES2, TDG, MSL2, NCOA3, METTL9, TMEM170A,
NFYB, NCAPG, MC1R, SDHAF1, PIGW, MYO19, ANXA2R, USP30, DNAH7, ZNF165, CD28, RANBP9, GOSR2, RPSA, PEMT, TMEM127, CIAO1, B4GALT7, REX1BD, LAMTOR5, SEPTIN2, HDLBP, ACTR3, C12orf57, DPY19L4,
BUD13, DHX16, CYP4V2, ZNF687, TPD52L2, NCKAP5L, LOC388282, PRKCE, ZNF79, ZNF185, AP2B1, IRF2, RASGRP2, RPRD1A, GRHL3, WRNIP1, ZNF335, RSL24D1, ZNF574, LRRC59, ZNF830, CCT6B, TIPARP, HELZ2, CKAP2,
RHOF, NCBP2AS2, NCBP2, FMC1, RBM4B, GPR137, CARNMT1, TBCK, AIMP1, MTMR6, TNFRSF14, ACVR1, NMB, ALKBH5, DCLRE1B, AP4B1, RAB37, TAF5, DPP9, SRSF11, LRRC40, PSIP1, CHST11, UQCC4, MUL1,
SPNS1, PDIA4, CST7, PEX10, THOC5, ATG101, SRD5A3, H2AZ2, TMCO1, PI16, USP15, TRIM4, SF3A1, CCDC157, ZDHHC18, APOBR, PACSIN2, PGLS, ZNF397, TSLIG1, RNF141, RBBP4, HACL2, RESF1, ARL8B,
DDHD1, CTDP1, NSMAF, FLT3, DHRS4, SLC25A19, B3GALNT2, UBLCP1, KPTN, SMIM12, RLF, RCOR1, PIM1, DNAJB1, FOXN2, SLC33A1, KCTD18, ZNF561, DRG2, RBM15B, RPL26, BOD1, ZFAND4, DAPK3, RCE1,
SLC9D1, DCUN1D2, RECQL4, LRRC14, PLEC, MED13L, RARS2, ORC3, SMG6, ARFGEF1, PLEKHO2, SCO1, ADPRM, TUBA1B, PXT1, KCTD20, ACBD5, INSC, UBTD2, TRIM13, MYO1G, THAP1, TAOK1, COMMD1, CCT4,
EFCAB14, NAA38, FBXO4, OAZ3, MRPL9, WASL, FTL, YBEY, MCM3AP, ZNRF1, SATB1, RINT1, QRICH1, KHDRBS1, ZFAND6, PAN2, GTPBP3, ANO8, GDI1, REEP5, CAB39, UHRF2, IFT70B, CTBP1, DENND4B
